Organism: Homo sapiens
Source: Harmonizome dataset CCLE Cell Line Gene CNV Profiles
Set type: cell line
Association: gene-cell line associations by copy number variation of gene across cell lines
Measurement: copy number variation by microarray

High copy number (396):
TMEM178A, NBPF9, MYO1B, RPA4, GSTM2, GRAMD1B, CLMP, BSX, LOC341056, HSPA8, MIR4493, SCN3B, ZNF202, LOC285768, CHIAP2, UBASH3B, IL10RA, TMPRSS4, GABRA2, SP140L, DIAPH2, AHCYL1, CSF1, SLC6A17, STRIP1,
ALX3, UBL4B, JHY, GSTM5, GSTM3, EPS8L3, GRIK4, CRTAM, SMIM35, GSTM4, CHIC1, KIF13A, TLCD5, POU2F3, LOC649133, ARHGEF12, FGFR2, SORT1, MYBPHL, SARS1, CELSR2, PSRC1, PSMA5, AMIGO1, GNAI3,
ATXN7L2, CYB561D1, SYPL2, AMPD2, GNAT2, GPR61, MIR197, PAFAH1B2, OAF, SLC16A14, SIK3, SP140, LOC400927, SP110, USP40, LINC01257, MSL3B, HJURP, UGT1A1, LOC100286922, XKRX, ARL13A, IKBIP, APAF1, COPS7B,
MIR1471, NPPC, PDE6D, PTMA, B3GNT7, ARMC9, MIR4777, TRIP12, CENATAC, SP100, ARL4C, FOXR1, DNER, SCARNA6, SCARNA5, ATG16L1, SAG, DGKD, SPP2, PID1, TRMT2B, LOC151475, ADGRD1, CAB39, HTR2B,
PSMD1, LINC00471, C2orf72, NUCLEOLIN, SNORA75, SNORD82, SNORD20, NMUR1, FBXO36, TEX44, LOC151484, GPR55, SPATA3, SPATA3-AS1, PCDH11X, ITM2C, EIF4E2, MIR5001, SNORC, NEU2, DNAJB3P, INPP5D, NGEF, UGT1A3, ZNF217,
HMGCLL1, NDUFA10, GABRG1, LOC150935, MIR4269, PRR21, OR6B2, OR6B3, MIR4786, OTOS, COPS9, HCRTR2, GSTM1, TIGD1, ACKR3, UGT1A10, UGT1A5, UGT1A7, UGT1A6, UGT1A4, UGT1A9, STK25, GFRAL, UGT1A8, ECEL1,
ALPI, POU2AF3, COLCA1, TRPM8, SC5D, MIR149, PP14571, MIR2467, TMEM35A, CHRND, CHRNG, PRSS56, MGC16025, LOC200772, EXOC2, GPC1, RNPEPL1, CAPN10, DUSP28, GPR35, ANKMY1, GDF2, GDF10, PWRN2, MIR4441,
RBP3, SNED1, AQP12B, DRC11, TSHZ2, ASB1, FARP2, SACK1B, IFT54, GBX2, EFHD1, AQP12A, TWIST2, FLJ43879, AGXT, MAB21L4, LINC01107, TECTA, LRRFIP1, RBM44, COL6A3, ASB18, AGAP1, RAMP1, MIR4440,
MLPH, TINAG, SH3BP4, LOC643387, HES6, PER2, KCNJ13, LOC151174, MIR448, ILKAP, ESPNL, UBE2F, SCLY, PRLH, RAB17, UBE2F-SCLY, COPS8, KLHL30, RTP5, PDCD1, NRSN1, HDAC4, GIGYF2, THAP4, ALPG,
MPZL3, MPZL2, SCN2B, JAML, CD3E, SCN4B, RRN3P1, UACA, KIF1A, PDE4DIP, CD3D, LOC728323, BOK, DIS3L2, CD3G, UBE4A, ATP5MG, WDR77, C1orf162, LINC01160, ECEL1P2, DDX20, INKA2-AS1, INKA2, LOC100131626,
MMP20, OVGP1, ATP5PB, ANKRD30A, CIMAP3, RAP1A, PGBP, TTC36, TMEM25, VAV3-AS1, ATG4B, DTYMK, UBAP2L, HAX1, LTAP1, AQP10, ATP8B2, CFAP141, MIR190B, TPM3, SLC25A24, HTR2C, PRSS45P, RBMXL3, LUZP4,
FAM133A, NAP1L3, ING5, DAB1, FCGR1CP, PRMT6, NUP210L, HENMT1, EEIG2, NBPF6, NEU4, AKNAD1, KMT2A, KCND3, IL13RA2, LRCH2, SPATA42, FNDC7, PRPF38B, GPSM2, MAGEE1, LOC100288911, CDC42EP3, ABT1, RLIM,
GPATCH11, FEZ2, TGIF2LX, HEATR5B, CYP1B1, STXBP3, STRN, VIT, PBDC1, HMGN4, WDR47, TAF13, CPXCR1, FCGR1A, H3C13, ATL2, ZNF322, ADORA3, CEPT1, DRAM2, LOC643486, H2BC20P, MIR421, ZCCHC13, MIR374B,
XIST, MIR374A, MIR545, MIR374C, NTNG1, CLCC1, CYP1B1-AS1, TMEM167B, SF3B4, MTMR11, HCG11, BTN1A1, LOC285819, BTN2A1, BTN2A3P, CEBPZ, SULT6B1, CEBPZOS, EIF2AK2, LINC00240, HNRNPLL, PRKD3, NDUFAF7, QPCT, D2HGDH,
CHI3L2, DENND2D, WARS2, LRIF1, CD53, SLC16A2, JPX, NEXMIF, CRIM1, VAV3, MAGEE2, TTC3P1, OTUD7B, RMDN2, ALPP, GEMIN6, SLC8A1, LOC375196, DHX57, MORN2, ARHGEF33, SOS1, MLIP, ELAPOR1, GUSBP2,
CDKL4, KLHL4, BTN3A3, FTX, MIR511, H2AC20, H2BC21, H2AC21, SCARNA2, CFAP276, MIR4756, MIR4645, THUMPD2, MAP4K3, TSIX, SUMO1P1, SV2A, BOLA1, DOK5, SEC22B, CHM

Low copy number (395):
SCML2, LSAMP, MACC1-AS1, ITGB8, MACC1, JAZF1-AS1, HOXA11-AS, HOXA11, HOXA13, HOTTIP, TAX1BP1, EVX1, HMMR, SEMA4A, SLC25A44, POU5F1P4, MIR555, RUSC1-AS1, RUSC1, CLK2, SCAMP3, ENTREP3, FDPS, HCN3, PKLR,
HIBADH, SCARNA4, SNORA80E, RXFP4, RIT1, SYT11, KHDC4, ARHGEF2, SSR2, KLF12, CHRNB2, EIF3K, KRTCAP2, MIR92B, MUC1, THBS3, MTX1, PMVK, TRIM46, CKS1B, MIR4258, PYGO2, PBXIP1, SHC1, EFNA3,
DCST1, ADAM15, LOC100505666, EFNA4, ZBTB7B, DCST2, RAPGEF5, MSTO1, YY1AP1, EFNA1, ASH1L-AS1, JAZF1, GON4L, RNF213, ASH1L, LAMTOR2, RAB25, MEX3A, UBQLN4, GRIK2, SHE, UBE2Q1, TDRD10, MAP4K1, ACTN4,
LENEP, FLAD1, GBA1, DSCR4, DSCR8, DSCR10, TMEM235, BIRC5, SOCS3, C1QTNF1, C1QTNF1-AS1, IL40, AFMID, TK1, SYNGR2, CEP295NL, USP36, LGALS3BP, CANT1, TIMP2, PSTPIP1, TNRC6C, TMC6, TMC8, FLJ45079,
DPM3, SLC50A1, LRP1B, LMNA, GBA1LP, ADAR, RYR1, MIR4316, RARB, LOC100507351, CYP4F12, PCYT1B, DYNC1H1, KCNN3, DNAH11, LOC284395, KCNJ15, LOC100506274, KLF11, CYS1, PGS1, TUSC7, STEAP1B, CYTH1, CREB5,
TRAPPC12, RNASEH1-DT, ADI1, RNASEH1, CROCC, KCNJ6, GRHL1, SNORA80B, ODC1, MIR4261, RRM2, DST, GRASLND, LINC00487, KCNF1, PDIA6, LINC00570, SLC66A3, ATP6V1C2, RPS7, LINC01304, LOC400940, SOX11, PXDN, MYT1L-AS1,
CLDN10-AS1, CPSF3, ITGB1BP1, IAH1, KIDINS220, ID2, RSAD2, MIR4429, E2F6, CIMIP5, ELMO1, COLEC11, SILC1, CLDN10, LINC01249, ST6GAL2, ADAM17, CMPK2, FLJ33534, ROCK2, RIMS2, GREB1, MBOAT2, RNF144A, YWHAQ,
NOS2, MIR548AE2, ACP1, LYRM9, PYY2, PPY2P, SLC13A2, UNC119, ALDOC, SPAG5, PIGS, SPAG5-AS1, RSKR, FOXN1, LINC01115, TMEM18, LGALS9, ALKAL2, MIR4522, WSB1, RGS6, LIPH, NLK, SLC46A1, KRT18P55,
TNFAIP1, TMEM97, IFT20, SARM1, TLCD1, SNORD42A, SNORD4B, NEK8, TRAF4, SEBOX, VTN, MIR4723, VMA12, HPCAL1, USP22, DNAH17, TPO, SH3YL1, POLDIP2, MIR451B, MIR451A, ERAL1, MIR144, MIR4732, SNORD42B,
SUPT6H, RAB34, PROCA1, RPL23A, SNORD4A, SDF2, BLTP2, NOL10, TBC1D3P5, LINC-PINT, RPS6KA6, DHRS13, FLOT2, PHF12, LINC00298, QTGAL, LMTK1, CRYBA1, MYO18A, PIPOX, FAM222B, SCML1, RBBP7, TXLNG, CA5B,
ZRSR2, INE2, SPIN2A, METRNL, MOSPD2, GEMIN8, FANCB, LINC01203, SEZ6, DAP3, CORO6, GIT1, ABHD15, TP53I13, MSTO2P, SEPTIN9, CADM2, MIR548AX, S100G, AP1S2, CA5BP1, BMX, FAM110C, VAV2, UBQLN2,
MKLN1, EGFL6, TRAPPC2, RAB9A, FAM9C, ATXN3L, GS1-600G8.3, NUFIP2, LINC00299, ANKRD13B, RAI2, MIR4768, GRPR, SYAP1, CLTRN, ACE2, SPIN2B, HSPB7, GUSBP1, GLRA2, TCEANC, OFD1, TMSB4X, MIR4523, NHS,
REPS2, VEGFD, ASB11, PIGA, TLR7, BLMH, SLC6A4, NSRP1, MIR3184, MIR423, MAGEH1, MIR4536-1, FOXR2, USP51, SPIN3, ERG, UQCRBP1, MALT1, KSR1, TBC1D29P, NBPF4, GOSR1, TMEM98, RAD51D, FNDC8,
NLE1, SLFN12L, PEX12, SLFN14, SNORD7, CTPS2, TMIGD1, RRAGB, PAGE3, KLF8, PAGE5, PAGE2, VCF2, ALAS2, MYT1L, SLC35G3, FAAH2, UNC45B, BEND2, HCCS, CPD, SH3GL1P2, CCL11, CCL8, CCL2,
MSL3, CCT6B, LIG3, ZNF830, RAD51L3-RFFL, RFFL, TMEM132E-DT, PAGE2B, PFKFB1, SNORA11, TRO, CRLF3, AMELX, GPM6B, TAF1B, EFCAB5, CCL7, AA06, SPACA3, AP2B1, SLFN5, TMEM132E, GAS2L2, PGBDF, MMP28,
RASL10B, TAF15, MTRNR2L10, MAGED2, APEX2, ITIH6, C17orf75, MIR632, SLFN11, TAOK1, CLCNKA, LRRC37BP1, CDK5R1, PSMD11, GNL3L, RHOT1, ARGFXP2, ZNF207, GABRG3, MYO1D

Gene set: HTK
disease: osteomyeloma (Cell Line Ontology, CLO_0004292)
